Organism: Mus musculus
Source: Alliance of Genome Resources disease annotations
Evidence codes: IEA electronic annotation

Associated genes (1):
- Adh5 (alcohol dehydrogenase 5 (class III), chi polypeptide): implicated via orthology, IEA based on ADH5 (Hsa)

Disease: AMED syndrome
A syndrome that is characterized by global developmental delay with impaired intellectual development, onset of bone marrow failure and myelodysplastic syndrome in childhood, and poor overall growth with short stature and that has material basis in homozygous or compound heterozygous mutation in the ADH5 gene on chromosome 4q accompanied by a specific homozygous or heterozygous allele in the ALDH2 gene (E504K) on chromosome 12q24. Defects in both of these genes are necessary for the disorder to manifest, consistent with digenic inheritance.
Identifier: DOID:0080952
Synonyms: AMEDS; AMED SYNDROME, DIGENIC; BMFS7; BONE MARROW FAILURE SYNDROME 7, DIGENIC
Parent terms: is a autosomal recessive disease; is a myelodysplastic syndrome; is a digenic disease; is a intellectual disability; is a Dwarfism; is a Developmental Disabilities
